decreased platelet ADP level
Mus musculus, Mouse Genome Informatics, Mammalian Phenotype annotations of single-gene genotypes

reduced concentration of the major energy source adenosine diphosphate produced by dense bodies located in platelets

Identifier: MP:0009557
Synonyms: decreased platelet adenosine diphosphate level; reduced platelet ADP level
Parent terms: is a abnormal platelet ADP level

Genes whose perturbation gives this phenotype (7):
- Rab27a (RAB27A, member RAS oncogene family): Rab27a<ash>/Rab27a<ash> PMID:12070017
- Hps1 (HPS1, biogenesis of lysosomal organelles complex 3 subunit 1): Hps1<ep>/Hps1<ep> PMID:6696991
- Bloc1s6 (biogenesis of lysosomal organelles complex-1, subunit 6, pallidin): Bloc1s6<pa>/Bloc1s6<pa> PMID:6696991
- Ap3b1 (adaptor-related protein complex 3, beta 1 subunit): Ap3b1<pe-rim2>/Ap3b1<pe-rim2> PMID:9434937; Ap3b1<pe>/Ap3b1<pe> PMID:6696991
- Dock7 (dedicator of cytokinesis 7): Dock7<m>/Dock7<m> PMID:9475748
- Hps5 (HPS5, biogenesis of lysosomal organelles complex 2 subunit 2): Hps5<ru2-mr>/Hps5<ru2-mr> PMID:6696991
- Lyst (lysosomal trafficking regulator): Lyst<bg-J>/Lyst<bg-J> PMID:6696991
